microRNA set: ARHGAP22-IT1
Species: Homo sapiens
Database: miEAA, NPInter precursor

microRNAs (1):
hsa-mir-32
